Organism: Homo sapiens
Source: Orphanet rare diseases and associated genes

Associated genes (1):
- SHPK (sedoheptulokinase): disease-causing germline mutation(s), PMID:25647543

Disease: Isolated sedoheptulokinase deficiency
A rare, hereditary disorder of pentose phosphate metabolism characterized by increased urine levels of sedoheptulose and erythritol, and low-to-normal excretion of sedoheptulose-7P. Clinical presentation of this disorder is currently unclear.
Identifier: ORPHA:440713
Parent terms: is a Disorder of pentose phosphate metabolism
